GO term: L-serine metabolic process
Species: Saccharomyces cerevisiae S288C
Database: Gene Ontology annotations
Description: The chemical reactions and pathways involving L-serine, the L-enantiomer of serine, i.e. (2S)-2-amino-3-hydroxypropanoic acid.
Identifier: GO:0006563
Synonyms: L-serine metabolism
Parent terms: is a proteinogenic amino acid metabolic process
Child terms with annotated genes: L-serine biosynthetic process (7); L-serine catabolic process (1)
Aspect: biological process
Evidence codes: ISS sequence or structural similarity

Genes annotated directly (1):
- SDL1 (pseudo): involved in, ISS PMID:2194168

Further genes annotated to more specific terms (8):
CHA1, LPD1, SER1, SER2, SER3, SER33, SHM1, SHM2
